Globus pallidus calcification
Homo sapiens, Human Phenotype Ontology gene annotations

Pathological deposition of calcium salts in the globus pallidus.

Identifier: HP:0031627
Parent terms: is a Abnormal globus pallidus morphology

Genes with this phenotype in their diseases (3):
- AGO1 (argonaute RISC component 1): neurodevelopmental disorder with language delay and behavioral abnormalities, with or without seizures (OMIM:620292, 1/1)
- CMPK2 (cytidine/uridine monophosphate kinase 2): Idiopathic Basal Ganglia Calcification 10 (OMIM:621018, 3/3)
- NAA60 (N-alpha-acetyltransferase 60, NatF catalytic subunit): basal ganglia calcification, idiopathic, 9, autosomal recessive (OMIM:620786, 1/9)
